# xanthinuria type II

Organism: Caenorhabditis elegans
Source: Alliance of Genome Resources disease annotations
Evidence codes: IEA electronic annotation

A xanthinuria characterized by deficiency of xanthine dehydrogenase and aldehyde oxidase that has material basis in homozygous or compound heterozygous mutation in the MOCOS gene on chromosome 18q12.

Associated genes (1):
- mocs-1 (Molybdenum cofactor sulfurase): implicated via orthology, IEA based on MOCOS (Hsa), Mocos (Mmu)

Identifier: DOID:0070453
Synonyms: combined deficiency of xanthine dehydrogenase and aldehyde oxidase; MOCOS-RELATED CONDITION; XAN2; xanthinuria type 2
Parent terms: is a xanthinuria
